Organism: Homo sapiens
Source: Enrichr library Human Gene Atlas
Set type: genes expressed above or below average in a tissue or tissue sample
Resource: http://biogps.org/downloads/

Genes (750):
AAGAB, ABCC10, ABHD17A, ABI3, ACTR2, ACTR3, ADAM10, ADAM8, ADAP1, ADCY7, ADD1, ADD3, ADGRE5, ADGRG1, ADRB2, AEBP2, AGK, AKAP13, AKAP17A, AKNA, ALDH16A1, ALG6, ANKRA2, ANKRD13A, ANXA6,
AOAH, AP3D1, APMAP, APOBEC3C, APOBEC3G, APOBR, ARAP2, ARFGEF1, ARHGAP30, ARHGAP9, ARHGEF3, ARID5A, ARIH2, ARL4C, ARMC8, ARPC4, ARPC5L, ARRDC3, ASB1, ATF6, ATF7IP, ATG12, ATG5, ATMIN, ATP10A,
ATRX, ATXN7L3B, AXIN1, B3GALT4, B3GAT2, BACC1, BAG5, BAHD1, BANP, BATF, BBS4, BCL7C, BCLAF1, BICRAL, BIN2, BLOC1S4, BMAL1, BORCS6, BRD2, BRF2, BTN3A1, BTN3A3, C11orf21, C19orf12, C1orf174,
C9orf78, CACNA2D2, CAPN15, CAST, CBFB, CBLB, CCAR1, CCDC102A, CCDC12, CCDC137, CCDC69, CCDC88C, CCDC93, CCDC97, CCL4, CCL5, CCND3, CCSER2, CD160, CD226, CD244, CD247, CD2BP2, CD300A, CD7,
CD96, CDC42, CDIN1, CDK12, CDK3, CDK9, CDKAL1, CENPC, CEP78, CERS5, CFLAR, CGGBP1, CHCHD7, CHFR, CHST11, CHST12, CHST2, CLIC3, CNPY2, COLQ, COMMD7, COPZ1, COQ8B, CRBN, CRIPT,
CSNK1D, CSNK1G2, CST7, CTBP1, CTBP1-DT, CTBP2, CTSO, CTSW, CUX1, CX3CR1, CXXC1, CYB561D2, CYB5R3, CYTH1, CYTIP, CZIB, DAXX, DDX23, DDX27, DDX28, DDX46, DEDD2, DENND1B, DENND2D, DERL1,
DERL2, DGUOK, DHX38, DIAPH1, DIP2A, DNAJB6, DNAJC1, DNAJC24, DNAJC3, DNAJC8, DOCK11, DOK2, DR1, DTNBP1, DTX3L, DUSP2, DYRK2, EFCAB14, EFHD2, EFL1, EHBP1L1, EHD1, EHMT1, EIF2B2, ELF4,
ELMO2, ELP3, EML2, ENPP4, ENSA, EOMES, ERAP1, ERCC5, ERMP1, ESYT1, ESYT2, ETS1, EXOC2, EXOC3, FAM53B, FAM78A, FAM89B, FASLG, FBXO33, FBXW2, FCRL3, FCRL6, FCRLB, FEM1B, FHIP1B,
FKBP11, FLI1, FLJ10074, FOSL2, FOXN3, FYN, GALC, GALNT1, GALNT10, GATAD1, GATAD2A, GBP2, GBP4, GBP5, GCH1, GFI1, GIMAP1, GIMAP6, GIMAP7, GMEB1, GNAI3, GNG2, GNLY, GNPTAB, GOLGA7,
GPATCH8, GPN1, GPR108, GPR65, GRK6, GSAP, GSDMD, GSPT2, GTF3C1, GZMA, GZMB, GZMH, GZMM, H1-3, HACL1, HAVCR2, HCCA2, HEATR6, HEMK1, HERPUD2, HLA-E, HLA-F, HLA-J, HMGN4, HMOX1,
HP1BP3, HPS3, HPS6, HTATIP2, ICAM2, ICE2, ID2, IDNK, IFFO1, IFI16, IFNAR2, IFNG, IKBKG, IKZF1, IL10RA, IL12RB2, IL18RAP, IL27RA, IL2RB, IL2RG, ILKAP, ING1, INPP4A, INPP5D, INTS15,
IP6K2, IQGAP1, IQGAP2, ISG20L2, ISY1, ITGAL, ITGAM, ITGAX, ITGB1BP1, ITGB2, ITGB7, ITPA, IVNS1ABP, JADE1, JADE2, JAK1, JOSD1, KAT6B, KDM5A, KIFC3, KIR2DL1, KIR2DL3, KIR2DL4, KIR2DL5A, KIR2DS1,
KIR2DS2, KIR2DS3, KIR2DS4, KIR2DS5, KIR3DL1, KIR3DL3, KIR3DS1, KLF13, KLF2, KLF3, KLHDC4, KLRB1, KLRC3, KLRC4, KLRD1, KLRF1, KMT5B, KPNA3, KRABD4, KRAS, KRCC1, L3MBTL3, LAIR2, LAMP1, LASP1,
LCP2, LGR6, LIM2, LITAF, LLGL2, LMF2, LNPEP, LOC114659, LOC168850, LOC203427, LOC642236, LOC728855, LOC90120, LOC93622, LPCAT1, LYAR, LYPD2, LYPLA2, LYPLA2P1, MACF1, MAD1L1, MAP3K7, MAP3K8, MAPK1, MAPK7,
MAPRE2, MAT2B, MATK, MBD1, MBP, MCMBP, MEAF6, MED1, MED27, MEX3C, MFNG, MGAT4A, MGC5521, MICB, MIDN, MIEN1, MIER1, MKRN2, MPHOSPH10, MRPL10, MSN, MTOR, MTPN, MUS81, MXD4,
MYBL1, MYO1G, MYOM2, NAA40, NBN, NCAM1, NCK1, NCKAP1L, NCOA1, NCOA6, NCR1, NCR3, NDUFA12, NEDD9, NFATC3, NFKBIB, NHERF1, NIPBL, NKG7, NLRC3, NMT1, NMUR1, NPRL2, NRBP1, NRF1,
NSMCE3, NTAN1, NUB1, NUP210, OASL, OR7E19P, OSBPL5, OSTF1, OTUB1, PARP10, PARP12, PARP4, PARP8, PAXX, PBDC1, PBRM1, PCGF1, PCIF1, PCSK5, PDE4DIP, PDGFD, PDSS2, PEX16, PEX5, PFDN1,
PGPEP1, PHF20, PHF21A, PIGT, PIK3CG, PIK3R1, PIK3R5, PITPNC1, PLAAT4, PLAC8, PLCL2, PLEK, PLEKHA1, PLEKHA3, PLEKHF1, PLEKHG3, POC5, POLR2G, POLR3GL, PPM1A, PPM1M, PPP1CA, PPP1R12A, PPP1R18, PPP2R5A,
PPP2R5C, PPP2R5E, PPP3CC, PREX1, PRF1, PRKAG1, PRKCH, PRKCQ, PRMT2, PRPF18, PRR5, PRR5L, PSD4, PSMB10, PSME4, PTGDR, PTGDR2, PTGER2, PTGER4, PTP4A2, PTPN12, PTPN18, PTPN2, PTPN22, PTPN4,
PTPN9, PTPRC, PWP2, PYHIN1, PYROXD1, RAB11FIP4, RAB22A, RAB27A, RAB29, RAB35, RAB37, RABGAP1L, RABGGTA, RABIF, RAC2, RALGAPB, RALGDS, RAP1B, RAP2B, RASA3, RASAL3, RASSF1, RASSF5, RBL2, RBM15,
RBM22, RBM8A, RBMS1, RC3H1, RCHY1, RECQL, REST, RETREG2, RETREG3, REXO4, RFX7, RGP1, RGS3, RHOF, RIC8A, RIGI, RIN3, RINL, RIPK1, RIPK3, RNF113A, RNF115, RNF139, RNF6, RORA,
RPA2, RPS6KA1, RPS6KB1, RPTOR, RRN3, RSBN1, RSBN1L, RTP4, RUNX3, RXRB, S100PBP, S1PR5, SAMD9, SAP18, SASH3, SBF1, SCAF8, SCLT1, SCRN2, SDF2, SDF4, SEMA4D, SEMA4F, SERPINB9, SERTAD1,
SERTAD3, SETD3, SETX, SH2D1A, SH2D1B, SH2D3C, SH3BP5, SHANK1, SHFL, SIGIRR, SIGLEC10, SIGLEC17P, SIGLEC7, SIPA1, SIRT7, SLA, SLA2, SLAMF6, SLC10A3, SLC16A7, SLC25A20, SLC25A36, SLC35B3, SLC61A1, SLCO4C1,
SMAD2, SMAD7, SMAP1, SMARCAL1, SMC5, SMG8, SNRK, SNRNP27, SNRNP35, SNTB2, SNX6, SOS2, SP100, SPATA13, SPN, SPON2, SPOUT1, SPRING1, SPSB3, SRBD1, SSBP4, SSH1, STARD3NL, STAT4, STIM1,
STIM2, STK10, STK17A, STK26, STK35, STK38, STK4, STK40, STX4, STX6, STX8, SUGP1, SUN2, SUSD1, SYNE1, SYNE2, SYNRG, SYTL1, SYTL2, SYTL3, SZRD1, TADA2B, TADA3, TAF4, TANGO6,
TAOK2, TAOK3, TAP2, TAPBPL, TARP, TASOR, TATDN2, TBC1D10C, TBC1D22A, TBC1D31, TBCC, TBK1, TBX21, TCF25, TDG, TENT4B, TERF1, TES, TET2, TGFB1, TGFBR3, THAP12, THEM4, THOC2, TINF2,
TIPRL, TLE1, TMCO1, TMEM185A, TMEM223, TMEM43, TMEM71, TMIGD2, TOR1A, TOR1B, TOR2A, TOX, TOX4, TPI1, TPST2, TRAF3IP3, TRAPPC10, TRAPPC9, TRD, TRIM14, TRIM33, TRIM52, TRIM68, TRIP4, TRMO,
TRMT61B, TRNAU1AP, TRPV2, TSNAX, TSPAN32, TSPOAP1, TTC13, TTC38, TXK, TXNIP, UBAC2, UBE2F, UBE2G1, UBE2I, UBE2Q1, UBE2Q2, UBE2R2, UBE3B, UBL4A, UBLCP1, UBR1, UCHL5, UHMK1, UNC13D, UPF2,
USP16, USP28, USP4, USP47, USP8, UTP23, UTS2, VAMP4, VPS13B, VPS16, VPS26B, VPS26C, VPS37B, VTA1, WAC, WBP1L, WDFY1, WIPF1, WTAP, XAF1, XCL1, XPA, XRN1, ZAP70, ZBED4,
ZBTB14, ZBTB35, ZBTB38, ZC3H11A, ZC3H13, ZCCHC17, ZFP90, ZMAT2, ZNF134, ZNF143, ZNF148, ZNF276, ZNF281, ZNF317, ZNF32, ZNF394, ZNF468, ZNF595, ZNF644, ZNF654, ZNF688, ZNF783, ZNF792, ZNHIT6, ZXDC

Gene list: CD56+ NKCells
